Organism: Homo sapiens
Source: Alliance of Genome Resources disease annotations
Evidence codes: IAGP association of genotype and phenotype

Associated genes (1):
- FASTKD2 (FASTK mitochondrial RNA regulator 2): implicated, IAGP

Disease: combined oxidative phosphorylation deficiency 44
A combined oxidative phosphorylation deficiency that has material basis in homozygous or compound heterozygous mutation in the FASTKD2 gene on chromosome 2q33.
Identifier: DOID:0070424
Synonyms: COXPD44; FASTKD2-related condition
Parent terms: is a autosomal recessive disease; is a combined oxidative phosphorylation deficiency
